ZNF334 (zinc finger protein 334)
Homo sapiens, ChEA3 tissue library, fibroblast

Content: genes co-expressed with the factor in samples of this tissue

Co-expressed genes (300):
RP11-447H19.2, MRPS10P2, IGLL3P, ABCA4, RP11-115A15.4, GLB1L3, CDK2AP2P1, ANKRD18CP, TMEM37, ZNF331, PPARGC1B, L1TD1, WNK3, USP44, RPL31P52, CRIPTO, CCM2L, DZIP3, TERF1, RP11-86K22.1, MTCO3P1, ESRP1, MTCO3P40, AASS, CRIP3,
USP6NL, GPR160, RP11-364M6.1, ZNF863P, ADIPOR1P1, HLA-DPB2, CHDH, AC090453.1, VASH2, FZD3, TESMIN, ZBTB44, GABRB3, FGFR2, VWDE, NCOR1P2, P2RY1, FAR2P2, SNRPN, KLHL23, NANOG, LIN28B, COX6CP6, TCEAL2, TRIM71,
DCP2, STRBP, RP11-488L18.6, MAL2, TET1, POU2F1, FNBP1L, TCF15, FAM169A, FUT9, B3GAT1, SCG3, NR6A1, SALL4, CHD7, PHF21B, ZNF204P, ZKSCAN8P1, SYT6, CXADR, TUNAR, CAMKV, SBK1, RP11-255H23.2, LIN28A,
PROM1, PHC1, KLKB1, MYCN, PLEKHG4B, ZFP42, KDF1, JARID2, LRRC8B, TRIM24, ARHGAP8, RPL21P66, NKAIN1, MTA3, GABRP, SLC7A3, IGF2BP1, POLR3G, PRKX, ADD2, SEPHS1, EPCAM, SORL1, SEMA6A, ABHD12B,
ZNF43, RP11-368J22.2, CTC-539A10.7, RP11-54I5.1, CGNL1, INPP5F, MYO5C, CTPS2, NASP, WDR35, CECR2, LARP7, ZNF738, PLCH1, CCDC141, F11R, IRAK1BP1, PSIP1, RYR2, SINHCAF, ACVR2B, SET, USP28, VRTN, PTGR2,
ADGRV1, PITX3, TDRP, LTA4H, FAM222B, GPR63, CALB1, HMGB3, PREX2, ZNF876P, SALL2, LRRN1, KLHL3, ZNF525, CCNB1IP1, CCDC88C, RBM47, C13orf42, BPTF, HHLA1, IQGAP2, NLRP2, BCL11A, FGF19, MAP7,
PCDH11X, SP4, LCK, AIF1L, FHDC1, GRID2, SERINC5, RIMKLB, GLDC, ADCY2, JMJD1C, CRABP1, IGDCC3, ZIK1, CNTNAP2, GRM4, IL17RD, GULP1, GRK3, PTPRZ1, ABRACL, SEPTIN3, JPH1, CALN1, RP11-648O15.1,
RAB25, ZNF675, DNMT3A, IGSF1, TMEM125, COBL, USP48, FDFT1, TTC9, ZNF532, GRIP1, TCERG1, KIF21B, ZNF850, SYNE2, HSD11B2, PWWP2A, NELL2, TC2N, BTBD10P1, PALS2, APELA, CCND2, ACAT2, DGKK,
HOOK1, CLN8, FLVCR1, TMSB15A, RPL6P30, IDH1, SYT2, FDPSP3, RBM11, EPHX3, PTPRD, RP11-11C20.1, RAB3C, IZUMO1, GALNT17, FGFBP3, ZNF423, ARHGEF15, RBPMS2, ARID3B, ZNF461, RP11-203F10.6, KDM6A, RAB11FIP4, RP5-1155K23.4,
PPAT, CHEK2, JADE1, KNOP1, LSM3P5, ADA2, ELAVL2, TLK2P1, TIA1, ARGLU1, ZNF490, AIF1, RP11-313J2.1, CELP, TUBB2B, PRDM14, GCNT2, DLEU7, CACNA1B, NLGN4X, RP5-862P8.2, SH3GL3, EPHA1, RGS22, PBX1,
KCNQ2, MED12L, SEMG1, B3GALT5, GPR19, CCDC152, B4GALT6, RP11-520B13.8, ANKRD34B, NMRK2, WDHD1, LGALSL, DNAJC16, ZIC2, CD24, RESF1, HOMER1, MTCO3P29, RASL11B, VANGL2, DYNLL1P7, ZNF195, ZNF480, RP11-23E10.4, PROKR1,
N4BP2, NUDT10, RP11-367G18.2, TSSC2, PIF1, RPL5, SEMA4D, ARRB2, GOLGA2P3Y, TAFA4, ZSCAN2, EML4, MBTD1, CORO2A, CXorf65, UNC13A, LDHB, SACK1F, ZNF121, MTF2, ASB12, CHST4, OR7E21P, DENND1C, OCLN
